Transcription factor: FOS (Fos proto-oncogene, AP-1 transcription factor subunit)
Species: Homo sapiens
Database: ChEA3 tissue library, prostate
Content: genes co-expressed with the factor in samples of this tissue

Co-expressed genes (300):
NR4A1, JUN, BTG2, JUNB, ZFP36, EGR1, SOCS3, DUSP1, FOSB, HIC1, KLF2, CSRNP1, ATF3, CACNA1C, CSRP1, CRISPLD2, PER1, CRY2, PPP1R12B, PCSK7, TAGLN, MYO15B, SVIL, GADD45B, NR4A2,
CGNL1, PLEKHO2, EGR3, CUX2, CREBBP, RHOB, TNS1, EGR2, JUND, SORBS1, KLF4, ACACB, STAT6, IRAG1, CIITA, TEP1, FOSL2, MYH11, DENND2B, SLC2A3, MIDEAS, PARVA, TPM1, MAML2, TACC2,
THSD4, FRMD4A, SETBP1, ITIH5, BOC, ZNF423, NFASC, PLEKHG2, LRP1, KMT2D, SLC27A1, MYOCD, ZNF331, TSC22D1, MYO1F, MEF2D, ADAMTS4, TMEM63A, STARD9, CYTH1, DACT1, FES, PLEKHM1P1, ITPKB, TNS2,
MYLK, TPCN2, MCF2L, WNT5B, PPP1R13B, PIEZO2, AKAP13, PER2, FBXO32, RBPMS, ENOSF1, SYNPO2, RASD1, ALDH1A2, CD93, EZH1, CRACR2A, SMG6, GPRASP1, COL27A1, TRANK1, NR4A3, TTLL3, C2CD3, PHLDB1,
UBAP1L, ACCS, KANK1, ZBTB4, ARHGEF17, PBX1, COL14A1, LDLRAD4, VSTM4, KSR1, C11orf96, SNX33, SYNE1, GTF2IRD2, ADGRA2, C1S, ZSCAN18, MLLT6, GTF2IRD2B, NRIP2, ZNF532, DNHD1, SORBS2, DACH1, PIGL,
SLC12A4, CNN1, NHSL2, EFCAB12, CACNA1H, ITGA7, LDB3, NPIPB4, LCAT, RAPGEF3, MEIS1, ADAM33, LARGE1, NLRP1, IQCN, HECTD4, COL4A4, ACAP1, WFDC1, SRRM2, CLMN, LENG8, EVA1C, CX3CL1, ZFP36L2,
SYTL4, SLC22A20P, AKNA, FOXF1, TRIB1, CFLAR, AC010970.2, ARID1B, ABCA8, SNRNP70, FBLN1, PLPP3, PTGIS, FARP1, PML, SHROOM4, ECHDC2, BHLHE40, COL4A3, MACF1, RILPL2, ITGA5, POU6F1, AOPEP, SELE,
SNED1, GARRE1, TNRC6C, CCN1, AHNAK, APOLD1, SDK2, ATXN1, ADCY5, DIP2C-AS1, MSRB3, C15orf40, JPH4, CLEC16A, ARID5A, TRIM56, ASPG, COL16A1, NLRC3, SMTN, RIN3, ZHX2, KATNIP, NDEL1, PNPLA7,
PDZRN3, FAIM2, TCF4, MAN2C1, CRTC3, INSR, MAP1A, BCL2L2, KCND3, SH3PXD2A, CSPG4P12, NEIL1, RREB1, VPS13D, KLC1, PHLDB3, PALLD, ZNF516, CCL4, LRCH1, IL10RA, KIF13B, IL4R, ADCY4, CCN2,
FOXO1, SPRY1, ACTG2, SPEG, IRS2, PKD1P6, CREB3L1, CHD2, GLB1L3, KLF6, LTBP3, TRAPPC12, RGS12, PLIN4, PHYKPL, FMNL3, TSSC2, EMILIN1, SHANK2, SHC2, TMEM106A, ERC1, PHF21B, PARM1, SATB1,
ZFP36L1, SMG1P4, ZNF875, EEF2K, MAPK10, ANO7, LTBP4, GOLGA8N, NKD1, METTL21A, SEC31B, FBN1, TSHZ2, GPR183, BCL2, NPIPB5, SOCS2, COL15A1, ZBTB16, ITPRIP, SYT7, SYT17, KANSL1, VMP1, GTPBP1,
SIK2, POLR2J3, LPAR6, SAMD4B, KDM5D, NFKBIZ, ITGAX, KCNMB1, SLC8A1, TCF7, PRDM11, AUTS2, CBFA2T3, CSAD, ARHGEF7, DMD, TEAD3, RORA, ARHGEF40, RNF213, FGFR1, P2RX1, ADAMTS8, PODN, CLK3
